# leukemia inhibitory factor receptor binding

Organism: Bos taurus
Source: Gene Ontology annotations
Aspect: molecular function
Evidence codes: IBA biological aspect of ancestor; IEA electronic annotation

Binding to an leukemia inhibitory factor receptor.

Genes annotated directly (1):
- LIF (LIF interleukin 6 family cytokine): enables, IEA; IBA

Identifier: GO:0005146
Parent terms: is a cytokine receptor binding
